Organism: Drosophila melanogaster
Source: GTRD 18.06
Method: at least one ChIP-seq meta-cluster of the factor in the promoter, -1000 to +100 bp from the transcription start site

Bound genes (101):
CenG1A, Gapdh2, PNPase, PIG-Q, CG3437, CG8320, sds22, Reph, Msp300, CG1888, ND-ASHI, l(1)G0320, Fur1, mRpS23, CG13016, Tob, mir-4981, CG8788, CG1792, gro, CG13921, aru, Ufsp1, amon, nebu,
CG14434, CG13919, REPTOR, MRP, Pex11ab, CG17896, CG14100, CG32115, Mnat9, CG9399, alphaCOP, Brf, CG7601, CG5611, Dus2, CG5757, cnn, CG8892, px, CG2698, Alg3, Pih1D1, RpS27, HmgZ, CG14762,
CG7099, FBgn0086031, lncRNA:CR31044, fok, Cyp6u1, CG8132, CG13933, CG31886, asRNA:CR44512, RpL34b, CG13018, CG44286, Golgin97, Vps33B, lncRNA:CR44810, FBgn0028336, Irbp18, bves, Nup37, Kmn2, Ugalt, larp, Ptpmeg2, alc, U2af50,
CG3009, CG5098, Mtl, InR, ph-p, Gprk2, CG34126, APP-BP1, Ing5, PolD2, CG1607, sp3, CIA30, mrj, CG17778, RpS28b, Fbxl4, eIF2Bbeta, Toll-7, CG7639, org-1, CG12643, CG3552, lncRNA:CR31840, Stt3A,
Reck

Factor: tio (tiptop)
